brain small vessel disease 1
Homo sapiens, DISEASES (Jensen lab), knowledge channel; confidence from 1 to 5

A brain small vessel disease that is characterized by fragile small blood vessels in the brain, leukoencephalopathy, increased risk of stroke, seizure and migraine and in some cases Axenfeld-Riegar anomaly that has material basis in autosomal dominant inheritance of heterozygous mutation in the collagen type IV alpha 1 chain gene (COL4A1) on chromosome 13q34.

Identifier: DOID:0090125
Synonyms: autosomal dominant retinal arteriolar tortuosity, infantile hemiparesis, and leukencephalopathy; brain small vessel disease 1 with or without ocular anomalies; brain small vessel disease with Axenfeld-Riegar anomaly; brain small vessel disease with Axenfeld-Rieger anomaly; brain small vessel disease with hemorrhage; brain small vessel disease with or without ocular anomalies
Parent terms: is a autosomal dominant disease; is a brain small vessel disease; is a Retinal Hemorrhage; is a Leukoencephalopathies

Genes annotated directly (1):
- COL4A1 (collagen type IV alpha 1 chain): confidence 5, MedlinePlus
